# albuminuria

Organism: Mus musculus (genes given as human orthologs)
Source: Harmonizome dataset MPO Gene-Phenotype Associations
Set type: phenotype
Association: gene-phenotype associations from phenotyping studies of knockout mice
Measurement: association by various assays depending on phenotype

The presence of albumin in the urine, an indicator of KIDNEY DISEASES. (Experimental Factor Ontology, EFO_0004285)

Genes (40):
- ACE (angiotensin I converting enzyme)
- ACTN4 (actinin alpha 4)
- ADIPOQ (adiponectin, C1Q and collagen domain containing)
- ALMS1 (ALMS1 centrosome and basal body associated protein)
- C1GALT1 (core 1 synthase, glycoprotein-N-acetylgalactosamine 3-beta-galactosyltransferase 1)
- CD151 (CD151 molecule (Raph blood group))
- CD55 (CD55 molecule (Cromer blood group))
- CFH (complement factor H)
- COL4A3 (collagen type IV alpha 3 chain)
- COMT (catechol-O-methyltransferase)
- CRIM1 (cysteine rich transmembrane BMP regulator 1)
- CXCR3 (C-X-C motif chemokine receptor 3)
- ESR1 (estrogen receptor 1)
- FAS (Fas cell surface death receptor)
- GAS6 (growth arrest specific 6)
- GLIS2 (GLIS family zinc finger 2)
- GNE (glucosamine (UDP-N-acetyl)-2-epimerase/N-acetylmannosamine kinase)
- GRM1 (glutamate metabotropic receptor 1)
- HPRT1 (hypoxanthine phosphoribosyltransferase 1)
- IFNG (interferon gamma)
- INS (insulin)
- LAMB2 (laminin subunit beta 2)
- LAT (linker for activation of T cells)
- LEP (leptin)
- LEPR (leptin receptor)
- LGMN (legumain)
- LYN (LYN proto-oncogene, Src family tyrosine kinase)
- MAS1 (MAS1 proto-oncogene, G protein-coupled receptor)
- MPV17 (mitochondrial inner membrane protein MPV17)
- MYH9 (myosin heavy chain 9)
- MYO1E (myosin IE)
- NOS3 (nitric oxide synthase 3)
- NPHS1 (NPHS1 adhesion molecule, nephrin)
- NPHS2 (NPHS2 stomatin family member, podocin)
- PDGFB (platelet derived growth factor subunit B)
- PDSS2 (decaprenyl diphosphate synthase subunit 2)
- SCARB2 (scavenger receptor class B member 2)
- SMARCAL1 (SNF2 related chromatin remodeling annealing helicase 1)
- STK39 (serine/threonine kinase 39)
- TNS2 (tensin 2)

Link: http://www.informatics.jax.org/searches/Phat.cgi?id=MP:0002871
